Organism: Danio rerio
Source: Alliance of Genome Resources disease annotations
Evidence codes: IEA electronic annotation

Associated genes (1):
- tlk2 (tousled-like kinase 2): implicated via orthology, IEA based on TLK2 (Hsa)

Disease: autosomal dominant intellectual developmental disorder 57
An autosomal dominant intellectual developmental disorder that has material basis in heterozygous mutation in the TLK2 gene on chromosome 17q23.
Identifier: DOID:0061031
Synonyms: autosomal dominant mental retardation 57; INTELLECTUAL DISABILITY, AUTOSOMAL DOMINANT 57; MRD57
Parent terms: is a autosomal dominant intellectual developmental disorder
